# formyltetrahydrofolate dehydrogenase activity

Organism: Canis lupus familiaris
Source: Gene Ontology annotations
Aspect: molecular function
Evidence codes: IBA biological aspect of ancestor; IEA electronic annotation

Catalysis of the reaction: 10-formyltetrahydrofolate + H2O + NADP+ = (6S)-5,6,7,8-tetrahydrofolate + CO2 + H+ + NADPH.

Genes annotated directly (2):
- ALDH1L1 (aldehyde dehydrogenase 1 family member L1): enables, IEA; IBA
- ALDH1L2 (aldehyde dehydrogenase 1 family member L2): enables, IEA; IBA

Identifier: GO:0016155
Parent terms: is a oxidoreductase activity, acting on the CH-NH group of donors, NAD or NADP as acceptor
